GO term: positive regulation of opioid receptor signaling pathway
Species: Mus musculus
Database: Gene Ontology annotations
Description: Any process that activates or increases the frequency, rate or extent of opioid receptor signaling pathway.
Identifier: GO:2000476
Synonyms: positive regulation of opioid receptor signalling pathway
Parent terms: is a positive regulation of G protein-coupled receptor signaling pathway; is a regulation of opioid receptor signaling pathway
Regulates: positively regulates G protein-coupled opioid receptor signaling pathway
Child terms with annotated genes: positive regulation of adenylate cyclase-inhibiting opioid receptor signaling pathway (1)
Aspect: biological process
Evidence codes: ISO sequence orthology

Genes annotated directly (1):
- Arrb2 (arrestin, beta 2): involved in, ISO

Further genes annotated to more specific terms (1):
Itgb3
